Organism: Canis lupus familiaris
Source: Gene Ontology annotations
Aspect: biological process
Further genes annotated only to more specific terms: 1109
Evidence codes: IBA biological aspect of ancestor; IEA electronic annotation

Genes annotated directly (1):
- ZWINT (ZW10 interacting kinetochore protein): involved in, IBA

Genes annotated directly: involved in, IEA (7):
GRN, SLC18A2, MYO5B, STXBP1, BIN1, SLC18A1, RAB44

GO term: establishment of localization in cell
Any process, occurring in a cell, that localizes a substance or cellular component. This may occur via movement, tethering or selective degradation.
Identifier: GO:0051649
Synonyms: establishment of localisation in cell
Parent terms: is a establishment of localization; part of cellular localization
Child terms with annotated genes: serotonin secretion by mast cell (1); histamine secretion by mast cell (2); serotonin secretion by platelet (2); platelet degranulation (3); neurotransmitter secretion (51); synaptic vesicle exocytosis (43); iron import into cell (3); insulin secretion involved in cellular response to glucose stimulus (5); synaptic vesicle recycling (44); leukocyte degranulation (16); intracellular transport (933); protein insertion into mitochondrial membrane (9); establishment of spindle localization (42); establishment of vesicle localization (67); establishment of centrosome localization (7); establishment of Golgi localization (5); substrate localization to autophagosome (6); synaptic vesicle lumen acidification (15); neurotransmitter loading into synaptic vesicle (7); neurotransmitter reuptake (11); synaptic vesicle cycle (109); microtubule plus-end directed mitotic chromosome migration (1); postsynaptic neurotransmitter receptor cycle (2); presynaptic endocytosis (39); postsynaptic endocytosis (3)
